Organism: Caenorhabditis elegans
Source: Alliance of Genome Resources curated wild-type expression

Genes expressed here (1):
- acc-2 (Acetylcholine-gated chloride channel subunit acc-2): (Nematoda Life Stage, in situ reporter) PMID:26705699

Further genes annotated to more specific terms (1):
pdf-1

Structure: MCM
Neuron class of male specific interneurons (mystery cells of the male) that are born at the early L4 stage, when the male undergoes sexual maturation.
Identifier: WBbt:0008612
Parent terms: is a interneuron; is a male-specific anatomical entity
Child terms with annotated genes: MCML (2); MCMR (2)
